3'-phosphoadenosine 5'-phosphosulfate transmembrane transporter activity
Drosophila melanogaster, Gene Ontology annotations

Enables the transfer of 3'-phosphoadenosine 5'-phosphosulfate, a naturally occurring mixed anhydride synthesized from adenosine 5'-phosphosulfate, from one side of a membrane to the other.

Identifier: GO:0046964
Synonyms: 3'-phosphoadenosine 5'-phosphosulphate transporter activity; adenosine 3'-phosphate 5'-phosphosulfate transmembrane transporter activity; PAPS transporter activity
Parent terms: is a adenine nucleotide transmembrane transporter activity; is a purine ribonucleotide transmembrane transporter activity; is a sulfur compound transmembrane transporter activity
Aspect: molecular function
Evidence codes: IBA biological aspect of ancestor; IDA direct assay

Genes annotated directly (2):
- Papst2 (PAPS transporter 2): enables, IDA PMID:16873373; IBA
- sll (slalom): enables, IDA PMID:12716889; IDA PMID:12853478; IBA
